# PMC8573883-12864 2021 8123 MOESM4 ESM.xlsx-hyper Up backfat-Gene Name

Organism: Homo sapiens
Source: Enrichr library Rummagene signatures
Set type: gene sets mined from supplementary tables of open-access papers
Resource: https://rummagene.com/

Labelled up (719):
PRRX1, TFCP2L1, SYN2, EPDR1, PTPN13, CRTAC1, GRIK2, RFTN2, FGF2, TTC39A, NRP1, BOC, POSTN, TMEM117, COL25A1, GPC6, APCDD1, FABP5P3, GPR180, SLC2A4, CEACAM16, PCDH7, IGFBP7, ABCA9, RGS3,
COL5A3, OSR2, SEMA3C, COL9A1, SLC25A24, RBMS3, PALD1, GFRAL, TSHR, SLC22A3, MRAS, LPIN1, PECAM1, SLC16A7, DOK5, PFKFB4, GCNT3, CLEC1A, CDH13, AK1, SPRY2, GRIN3A, CCNG1, SOX7, CDHR3,
HSBP1L1, ST6GALNAC3, FMO2, FBLN2, MRC2, THSD7B, ITIH5, NALCN, CEP85L, TBC1D9, MYOF, ANO4, SYT1, CACNA2D3, MMP27, AHCYL2, ARHGAP22, KCTD16, ADAMTS20, ARHGEF4, TEX26, HCAR1, TGFB2, ERC2, EBF1,
ADD3, CYP19A1, PDGFD, EMP3, ALDH1L2, DCN, PLPPR4, ABCC9, STK33, KIF17, LRRC10B, TNS1, GABRR2, CPNE5, ANXA2, TAFA4, EHD2, SPAG11B, TRIP10, ADAMTS5, ACVR1C, ERBB4, TYR, WNT8B, COL6A6,
SNCAIP, SEMA3E, FKBP10, DTNA, ZNF366, EBF2, PRICKLE2, SDK1, RGS22, FMN1, SLC6A4, SIK2, FAM78B, SMAD9, LRIG3, NFATC2, TRPV3, ACE, EMILIN2, HRH1, MDH1, TFPI, MLLT1, UNC79, MOGAT2,
SLC35F2, CA3, GPX8, ANXA5, RNF150, SCRG1, IRAK1BP1, PEBP4, CCDC146, ADGRB3, CACHD1, ZPBP, EYA4, ABCD2, FMNL2, PLEKHH2, CORO2B, ACKR2, PRKD1, TMEM215, FABP5, GXYLT2, ZNF423, LIPE, ADGRD1,
OR6N2, ZC2HC1B, SEMA5A, CUBN, TNR, ITPR2, LPAR1, VCAN, NPAS3, UGGT2, ACKR3, FLT1, COL15A1, FBXL7, RSPO3, MAPK10, FGFR1, RNF180, SNAI2, TXLNB, WNT5B, MARK1, AZIN2, FAM43B, CTBS,
TESMIN, MGAT3, MNDA, NIBAN2, INSC, HS3ST5, SH3BP5, DCC, PYHIN1, INTS2, SOX8, MEIOB, PHACTR3, VWF, TMEM100, GSG1, EPHB2, APOD, ANO6, OPRD1, ZNF462, AJAP1, STARD6, LRRC7, MRPL4,
TRPC3, ATP2B4, CAP2, PDE1A, AMOTL1, HECW1, HIP1, GLT8D2, DGKB, COL3A1, DKK2, B4GALT4, GASK1B, SI, GLI3, S1PR1, PDK4, TNC, MYCT1, NEURL1, KY, TACR1, GPR161, VIPR2, PRDM5,
CENPP, MEOX2, MKX, BNC2, LCA5, ARPP21, EBF3, BCAM, HEPACAM, ASB5, SCG3, AK5, LRP1B, ERG, RAB38, COL4A2, DACH1, LRRC49, CAPZA2, ATP9A, NKAIN2, ADAMTS12, ADGRF4, EPS8, RGS5,
DDR2, ASPH, DBN1, KLF6, ANTXR1, RGCC, EPHB1, PRRX2, BMPER, OPCML, EYA2, SHCBP1L, JAM2, KIAA1328, ESRRG, SELP, PAPPA, ZNF536, SPSB1, SORL1, ADCYAP1R1, RXRG, GPR176, ZNF521, RHOJ,
KLHL29, PFKFB3, RAB36, LMNA, PDE6A, MAP6, ACER3, TXNIP, SPSB4, SEMA3A, MCTP2, SSPN, ANXA2P2, FBLN7, FAT1, GPR158, EPHA3, CILP, ADAMTS9, SLC6A15, TANC2, SLC27A3, FBN1, THBS4, NDNF,
PRKAR2B, KERA, DOCK9, KCNB1, PACC1, P4HA3, ESYT3, OTUD7A, P2RX2, EML6, TGFBR3, CFAP46, CNTN3, DYNLT5, COL1A2, NCAM1, DRD3, LAMA4, CCSER1, KCTD9, IGF1, CHSY3, CRTAP, FAM111A, NEGR1,
ANKRD33B, GALNTL5, THEM5, BTNL2, SHISA2, CLEC12B, ANGPTL1, CYRIA, GPR85, KLHL31, ZP2, TGFBR1, XYLT1, RALGAPA1, MCC, MLLT3, FGF12, APC2, HTRA1, LMCD1, LUM, SPOCK1, TMEM266, NAV1, ROR2,
NTM, ASTN1, PLAC9, STK32A, IL34, SFRP2, GALNT16, SPAG11A, TSPAN18, TCF4, PLXDC2, ENPEP, OSR1, TBC1D19, CD109, SNRK, TMEM45A, EVA1C, HSD17B12, CYBRD1, LMX1B, LRFN5, FRMD6, TMPRSS15, USP53,
CAV1, NEK10, DPT, PKIA, SLC22A15, PCDH9, ADGRF5, TBX5, CPE, SCYL1, JDP2, SDCCAG8, TINAGL1, ADIPOQ, SYNPO2, CYP2S1, COL12A1, ALOX5, ADAM12, FBN2, ELAPOR2, EGFLAM, FGF10, FBXO24, OXCT1,
KITLG, GNAI1, MYO1H, MATN2, SRD5A2, CYP46A1, USP43, EMCN, KCNS1, GALNT17, PPARG, SLC16A10, RGS6, VCL, PAM, NEXN, ENDOU, CHD5, COL5A2, GEM, NOX4, CLMP, TMEM65, DTX1, PC,
CPEB1, CDH11, TLN2, HPGDS, ADGRA2, C1QTNF2, LAMC1, PKIB, CHODL, SLC35F1, CDH17, CCDC68, GYPC, NWD1, SH3GL3, KCTD12, MYOZ2, DLC1, MMD, LAMB1, GAS7, LMNTD1, MPPED1, TMEM247, MAP2,
DHRS7, SYNPR, TACC2, LZTS1, GRIFIN, INPP5F, CCDC83, SH3RF2, FSTL1, PLCD1, FILIP1, C1QL3, PTGER3, CHL1, ARHGAP31, GSC2, COLGALT2, HMGCLL1, IL17D, KLHL1, EPHA4, ARHGAP18, EPYC, LNX1, MDFIC,
DLL3, THSD1, CNR1, RXFP2, FHOD3, CREB5, GULP1, SLC22A17, DZIP1L, MCTP1, GPR63, GUCY1B1, IL17RD, FAP, LAMC3, PTPN4, ANO3, LAMC2, INSYN1, IQGAP2, MFAP5, COL27A1, COLEC12, CATSPERD, FSTL5,
LHFPL3, SPRY1, PPP1R1B, GCG, BMAL2, KCNK2, CCDC80, SPON1, TNFAIP6, IKZF4, DCLK1, ADAMTSL3, IL2RA, LSAMP, LNPEP, RYR2, SPATA18, ADAMTS17, NTN4, NLGN1, PFKP, AKAP12, ENTREP2, PLD5, ITGBL1,
PDGFRL, MSRB3, WDR93, MMP2, ERICH4, ADCY2, CYTH3, EYA1, TMEM150C, CD34, EFEMP1, NOS3, AP1AR, PRMT8, LVRN, DACT2, RCAN2, ZDHHC1, SSC5D, NIBAN1, JAZF1, CAV2, PDZRN3, CD36, HSPA12B,
SGCE, CCDC8, CEP126, PGM5, CLSTN3, EPB41L3, MYRFL, KCNK13, RUNDC3B, PTGIS, APP, ME1, ARMH4, DRAM1, ENOX1, HPSE2, LRRC66, SH3RF3, KCND3, GPX7, SLC2A12, PRSS12, MYO1C, ABHD8, GRIK3,
PREX2, FAM13C, TNN, ADAM22, ELOVL6, PLAGL1, ATP1A2, DNER, EML1, SLC6A6, CRIM1, XKR4, PLXDC1, YWHAZ, MCAM, GNB4, CFAP161, SLC1A3, SNPH, DCHS2, HDGFL3, SESN1, DPYSL2, OLFML2B, GSDME,
LGALS3, SGCD, BEND6, FAR2, PEX5L, ABCB5, CDH8, NTRK3, ANXA1, SULT1B1, SFRP1, GJC1, ABI3BP, GPRC5B, MEF2C, CTHRC1, ATCAY, STK39, EFNA5, CYSLTR2, TNFSF15, RPIA, MINAR2, BPI, TPRG1,
SCN7A, SVEP1, ADAMTS18, NXPH2, RFX2, SMARCD3, ZNF488, CLIC5, DISC1, GPR45, PIP4P2, LINGO1, SEPTIN14, MAP1B, BMP5, UTRN, SLC27A6, CRYBG3, CYP4F22, DEPDC1B, GPRC5A, VIT, EDIL3, CCDC69, QPCT,
EEPD1, SPATA6, PEAK1, CALCRL, MYO7B, VAT1L, C1QTNF6, LDAF1, MAP3K5, VSTM4, ADAMTS2, PIEZO2, KCNJ3, SLIT3, KCNE4, GRID1, KLHL38, CDH18, KIAA1549, COL11A1, TTC29, HSPA12A, TLL1, BICD1, POGLUT3,
PTPRS, DPYSL3, ADAM19, FRY, COL14A1, DPP6, DNM1, SH3GL2, NCAM2, LOXL2, HDAC9, IGFBP5, CRISPLD1, PIWIL4, AXDND1, GALNT13, FBLIM1, PLCB4, TMEM182, RGMB, JCAD, GK5, LMOD2, PDLIM7, RCAN1,
SOBP, HSPG2, RASGRF2, ATP6V0A4, ESYT1, TTLL7, BRINP2, NTRK2, C1QTNF7, LHFPL2, ADAMTS19, MTHFD2, TNFSF9, ZEB1, COL28A1, COL8A1, SLC12A2, PLCL1, SH3PXD2A

Study: PMC8573883
